GO term: negative regulation of cell cycle process
Species: Sus scrofa
Database: Gene Ontology annotations
Description: Any process that decreases the rate, frequency or extent of a cellular process that is involved in the progression of biochemical and morphological phases and events that occur in a cell during successive cell replication or nuclear replication events.
Identifier: GO:0010948
Parent terms: is a regulation of cell cycle process; is a negative regulation of cell cycle
Regulates: negatively regulates cell cycle process
Child terms with annotated genes: negative regulation of cytokinesis (5); negative regulation of DNA endoreduplication (1); negative regulation of meiotic nuclear division (8); negative regulation of mitotic nuclear division (27); negative regulation of sister chromatid cohesion (4); negative regulation of centrosome cycle (8); negative regulation of chromosome segregation (25); negative regulation of G0 to G1 transition (2); negative regulation of mitotic spindle assembly checkpoint signaling (3); negative regulation of cell cycle phase transition (142); negative regulation of nuclear cell cycle DNA replication (1); negative regulation of centriole-centriole cohesion (1); negative regulation of centriole elongation (2); negative regulation of meiotic cell cycle process involved in oocyte maturation (3); negative regulation of mitotic DNA damage checkpoint (1); negative regulation of mitotic chromosome condensation (2)
Aspect: biological process
Evidence codes: IEA electronic annotation; IMP mutant phenotype

Genes annotated directly (2):
- RGS22 (regulator of G protein signaling 22): involved in, IEA
- GPER1 (G protein-coupled estrogen receptor 1): involved in, IMP PMID:23840305; IEA

Further genes annotated to more specific terms (176):
ABRAXAS1, APBB2, APC, ATF2, ATF5, ATM, ATR, ATRIP, ATRX, AURKB, AVEN, BABAM1, BABAM2, BAZ1B, BIRC5, BLM, BMP7, BRCA1, BRCC3, BRD7, BRSK1, BUB1, BUB1B, BUB3, CCL2,
CCND1, CCNF, CDC73, CDK2AP2, CDK5RAP2, CDKN1A, CDKN1C, CDKN2D, CDT1, CENATAC, CHEK1, CHEK2, CHFR, CHMP2A, CLOCK, CLSPN, DAB2IP, DACT1, DCUN1D3, DMRT1, DNA2, DONSON, DOT1L, DTL, DTX3L,
E2F1, E2F7, E2F8, EIF2AK4, EME1, EME2, ETAA1, FANCD2, FBXO31, FBXO5, FOXN3, FOXO4, FZR1, GMNN, GNB1L, GPNMB, GPR132, GPR15LG, GPR3, GTPBP4, H2AX, HASPIN, HEXIM2, HINFP, HORMAD1,
HORMAD2, HUS1, IER3, IK, INHBA, INTS3, INTS7, KANK2, KAT2A, KAT2B, KLHL22, MAD1L1, MAD2L1, MAD2L1BP, MAP3K20, MBTPS1, MDC1, MIIP, MOS, MRE11, MRNIP, MUS81, MYO16, NAA10, NABP1,
NABP2, NAE1, NANOS2, NBN, NEK11, NEK2, NME6, NOP53, NPM1, PABIR1, PARP9, PDIK1L, PKMYT1, PLK1, PLK3, POC5, PPP1R10, PRKACA, PRKDC, PRODH2, PRPF19, RAD1, RAD17, RAD21, RAD9A,
RAD9B, RB1, RBL1, RBL2, RBM14, RFWD3, RGCC, RHNO1, RINT1, RPS27L, SAXO6, SDE2, SKA1, SKA3, SMARCA5, SPDL1, STK35, STK38, SUSD2, TAOK1, TAOK2, TAOK3, TEX14, TICRR, TIMELESS,
TIPIN, TIPRL, TMSB4X, TNKS, TOM1L1, TOM1L2, TOPBP1, TP53BP1, TRIM39, TRIP13, TSNAX, TTK, UFL1, UIMC1, USP44, VPS4A, WAC, WAPL, WEE1, WEE2, ZFYVE19, ZNF207, ZNF830, ZW10, ZWILCH,
ZWINT
